Phenotype: abnormal blood vessel morphology
Species: Mus musculus
Database: Mouse Genome Informatics, Mammalian Phenotype annotations of single-gene genotypes
Description: any structural anomaly of the network of tubes that carries blood through the body
Identifier: MP:0001614
Synonyms: abnormal blood vasculature morphology
Parent terms: is a abnormal cardiovascular system morphology
Child terms with annotated genes: blood vessel congestion (63); abnormal vascular development (546); blood vessel atresia (3); abnormal kidney vasculature morphology (72); abnormal artery morphology (515); abnormal vein morphology (190); abnormal placenta vasculature (190); abnormal capillary morphology (92); abnormal pericyte morphology (17); abnormal lung vasculature morphology (83); abnormal arteriole morphology (5); abnormal stria vascularis vasculature morphology (9); dilated vasculature (74); vascular stenosis (62); abnormal vascular smooth muscle morphology (79); abnormal blood vessel elastic tissue morphology (25); arteriovenous malformation (21); abnormal perivascular macrophage morphology (2); abnormal blood vessel endothelium morphology (82); abnormal liver vasculature morphology (107); perivascular fibrosis (3); abnormal urinary bladder vasculature morphology (1); abnormal intersomitic vessel morphology (29); abnormal cranial blood vasculature morphology (97); abnormal skin vasculature morphology (9); abnormal eye vasculature morphology (423)
Further genes annotated only to more specific terms: 1350

Genes whose perturbation gives this phenotype (213):
- Fgfr1op2: Fgfr1op2<em1(IMPC)Mbp>/Fgfr1op2<em1(IMPC)Mbp>
- Phgdh: Phgdh<tm1b(KOMP)Wtsi>/Phgdh<tm1b(KOMP)Wtsi>
- Smn1: Smn1<tm5(Smn1/SMN2)Mrph>/Smn1<tm5(Smn1/SMN2)Mrph> PMID:22802075
- Dicer1: Dicer1<tm1Gz>/Dicer1<tm1Gz> PMID:15613470
- Tmem17: Tmem17<em1(IMPC)Kmpc>/Tmem17<em1(IMPC)Kmpc>
- Zfp950: Zfp950<Gt(ROSA)76Sor>/Zfp950<Gt(ROSA)76Sor> PMID:17143286
- Pign: Pign<em1(IMPC)Mbp>/Pign<em1(IMPC)Mbp>
- Ttn: Ttn<shru>/Ttn<shru> PMID:15136139
- Gna13: Gna13<tm1Soff>/Gna13<tm1Soff> PMID:8999798
- Sgcb: Sgcb<tm1Kcam>/Sgcb<tm1Kcam> PMID:10678176
- Platr4: Platr4<em#Dlsp>/Platr4<em#Dlsp> PMID:36347239
- Hmox1: Hmox1<em1(IMPC)Mbp>/Hmox1<+>
- Adamts1: Adamts1<em1(IMPC)Mbp>/Adamts1<em1(IMPC)Mbp>
- Tek: Tek<tm1Sato>/Tek<tm1Sato> PMID:9683559
- Sos1: Sos1<tm1Dlb>/Sos1<tm1Dlb> PMID:9030684
- Crebbp: Crebbp<Gt(U-San)112Imeg>/Crebbp<Gt(U-San)112Imeg> PMID:10216070; Crebbp<tm1Sis>/Crebbp<tm1Sis> PMID:10906457
- Has2: Has2<tm1Jam>/Has2<tm1Jam> PMID:10930438
- arco: arco/arco PMID:21305688
- Tbx1: Tbx1<tm1Bld>/Tbx1<+> PMID:23011393; Tbx1<tm6(cre)Bld>/Tbx1<+> PMID:23011393; Tbx1<em1(IMPC)Mbp>/Tbx1<+>; 1 more
- Htt: Htt<tm1Mem>/Htt<tm7Mem> PMID:9398841
- Vim: Vim<tm1Cba>/Vim<tm1Cba> PMID:16429129
- Lif: Lif<tm1Stw>/Lif<tm1Stw> PMID:18521186
- Fbxw7: Fbxw7<tm1Sje>/Fbxw7<tm1Sje> PMID:14766969
- Aff4: Aff4<em1(IMPC)Mbp>/Aff4<em1(IMPC)Mbp>
- Mib1: Mib1<tm1Art>/Mib1<tm1Art> PMID:16061358
- Pkd1 (polycystin 1, transient receptor potential channel interacting): Pkd1<tm1Maa>/Pkd1<tm1Maa> PMID:10677526
- Syk: Syk<tm1Paw>/Syk<tm1Paw> PMID:20230750
- Tmem231: Tmem231<Gt(OST335874)Lex>/Tmem231<Gt(OST335874)Lex> PMID:22179047
- Degs1: Degs1<em1(IMPC)Mbp>/Degs1<em1(IMPC)Mbp>
- Gapdh: Gapdh<em1(IMPC)Mbp>/Gapdh<+>
- Foxo1: Foxo1<tm1.1Dac>/Foxo1<tm1.1Dac> PMID:22055502
- Faf2: Faf2<em1(IMPC)Mbp>/Faf2<em1(IMPC)Mbp>
- Zfand5: Zfand5<Gt(ROSA)72Sor>/Zfand5<Gt(ROSA)72Sor> PMID:17143286
- Grip1: Grip1<eb>/Grip1<eb> PMID:10974668
- Six1: Six1<em1(IMPC)Mbp>/Six1<em1(IMPC)Mbp>; Six1<em1(IMPC)Mbp>/Six1<+>
- Map3k7: Map3k7<Gt(XB444)Byg>/Map3k7<Gt(XB444)Byg> PMID:16556914; Map3k7<tm1.1Mds>/Map3k7<tm1.1Mds> PMID:17085580
- Flt1: Flt1<tm1Jrt>/Flt1<+> PMID:20705734; Flt1<tm1Jrt>/Flt1<tm1.2Fong> PMID:22753193
- Col1a1: Col1a1<Aga2>/Col1a1<+> PMID:22589248
- Itga7: Itga7<tm1Burk>/Itga7<tm1Burk> PMID:16003770
- Itgb8: Itgb8<tm1Lfr>/Itgb8<tm1Lfr> PMID:12050137
- Tiparp: Tiparp<Gt(ROSA)79Sor>/Tiparp<Gt(ROSA)79Sor> PMID:17143286
- Adamts6: Adamts6<em1(IMPC)Mbp>/Adamts6<em1(IMPC)Mbp>
- Foxc2: Foxc2<tm1Blh>/Foxc2<tm1Blh> PMID:9106663
- Mesp2: Mesp1/Mesp2<tm1Ysa>/Mesp1/Mesp2<tm1Ysa> PMID:10887078
- Champ1: Champ1<em1(IMPC)Mbp>/Champ1<em1(IMPC)Mbp>
- Smad5: Smad5<tm1Zuk>/Smad5<tm1Zuk> PMID:10079226
- Col3a1 (collagen, type III, alpha 1): Col3a1<tm1Jae>/Col3a1<tm1Jae> PMID:9050868
- Tgfbr3 (transforming growth factor, beta receptor III): Tgfbr3<em1(IMPC)Mbp>/Tgfbr3<+>; Tgfbr3<em1(IMPC)Mbp>/Tgfbr3<em1(IMPC)Mbp>
- Brap: Brap<em1(IMPC)Mbp>/Brap<+>
- Adgra2: Adgra2<tm1Cjku>/Adgra2<tm1Cjku> PMID:21071672; Adgra2<tm1.1Vlcg>/Adgra2<tm1.1Vlcg> PMID:21282641; Adgra2<tm1.2Bstc>/Adgra2<tm1.2Bstc> PMID:21421844
- Col4a1: Col4a1<deltaex40>/Col4a1<+> PMID:16598045
- Cand1: Cand1<em1(IMPC)Mbp>/Cand1<em1(IMPC)Mbp>
- Gnptab: Gnptab<em1(IMPC)Mbp>/Gnptab<+>
- Fbn1: Fbn1<tm2Rmz>/Fbn1<tm2Rmz> PMID:10097121; Fbn1<tm1Hcd>/Fbn1<tm1Hcd> PMID:15254584
- Robo2: Robo2<em1(IMPC)Mbp>/Robo2<em1(IMPC)Mbp>
- Dnmt3b: Dnmt3b<em1(IMPC)Mbp>/Dnmt3b<+>; Dnmt3b<em1(IMPC)Mbp>/Dnmt3b<em1(IMPC)Mbp>
- Gt(ROSA)26Sor: Gt(ROSA)26Sor<tm1(RNAi:Bmpr2)Dliu>/Gt(ROSA)26Sor<+> PMID:17496203; Gt(ROSA)26Sor<tm1(Pik3ca*H1047R)Egan>/Gt(ROSA)26Sor<+> PMID:21324922
- Ntf3: Ntf3<tm1Par>/Ntf3<tm1Par> PMID:7991545
- Ankrd17: Ankrd17<tm1.1Yty>/Ankrd17<tm1.1Yty> PMID:19619540
- Mir145a: Mir145a<tm1Eno>/Mir145a<tm1Eno> PMID:19720868
- Epor: Epor<tm1Jae>/Epor<tm1Jae> PMID:10409505
- Otulin: Otulin<m3Sapc>/Otulin<m3Sapc> PMID:23708998
- Med13l (mediator complex subunit 13-like): Med13l<em1(IMPC)Mbp>/Med13l<em1(IMPC)Mbp>
- Rb1 (RB transcriptional corepressor 1): Rb1<tm1Brd>/Rb1<tm1Brd> PMID:1406932
- Aloxe3: Aloxe3<em1(IMPC)Mbp>/Aloxe3<+>
- Vezf1: Vezf1<tm1Stmn>/Vezf1<tm1Stmn> PMID:15882861; Vezf1<tm1Stmn>/Vezf1<+> PMID:15882861
- Rpl10a (ribosomal protein L10A): Rpl10a<em2Mbar>/Rpl10a<em2Mbar> PMID:36123354
- Meis1: Meis1<tm1Mtor>/Meis1<tm1Mtor> PMID:15882575
- Gdf2: Gdf2<tm1Lex>/Gdf2<tm1Lex> PMID:23812757
- Kat7: Kat7<tm1.2Avo>/Kat7<tm1.2Avo> PMID:21149574
- Rad9a: Rad9a<tm1.1(KOMP)Wtsi>/Rad9a<tm1.1(KOMP)Wtsi>
- Med24: Med24<tm1Rgr>/Med24<tm1Rgr> PMID:12093747
- Cdc42ep1: Cdc42ep1<tm1Yxz>/Cdc42ep1<tm1Yxz> PMID:24451259
- Tbx20: Tbx20<em1(IMPC)Mbp>/Tbx20<em1(IMPC)Mbp>
- Lox: Lox<b2b370.2Clo>/Lox<b2b370.2Clo>
- Flna: Flna<tm1.2Caw>/Y PMID:17172441
- Bbs1: Bbs1<em1(IMPC)Mbp>/Bbs1<+>
- Enpp2: Enpp2<tm1.1Whm>/Enpp2<tm1.1Whm> PMID:16782887; Enpp2<tm1.1Vart>/Enpp2<tm1.1Vart> PMID:20079728
- Znhit6: Znhit6<em1(IMPC)Mbp>/Znhit6<+>
- Chd2: Chd2<Gt(RRBO46)Byg>/Chd2<Gt(RRBO46)Byg> PMID:19137022; Chd2<Gt(RRBO46)Byg>/Chd2<+> PMID:19137022; Chd2<Gt(RRBO46)Byg>/Chd2<+> PMID:18386809
- Fuz: Fuz<em1(IMPC)Mbp>/Fuz<em1(IMPC)Mbp>
- B9d1: B9d1<tm1d(EUCOMM)Wtsi>/B9d1<tm1d(EUCOMM)Wtsi> PMID:22179047
- Epo: Epo<tm1Jae>/Epo<tm1Jae> PMID:10409505
- Fbln1 (fibulin 1): Fbln1<Gt(XST011)Byg>/Fbln1<Gt(XST011)Byg> PMID:18538758
- Ssr1: Ssr1<em1(IMPC)Mbp>/Ssr1<em1(IMPC)Mbp>
- Braf: Braf<tm1Zim>/Braf<tm1Zim> PMID:9207797
- Egfl7: Egfl7<Gt(OST80956)Lex>/Egfl7<Gt(OST80956)Lex> PMID:17626061; Egfl7<tm1Wye>/Egfl7<tm1Wye> PMID:17626061
- Nog: Nog<em1(IMPC)Mbp>/Nog<em1(IMPC)Mbp>
- Med1: Med1<tm1Rgr>/Med1<tm1Rgr> PMID:10882104
- Etv2: Etv2<tm1Dlim>/Etv2<tm1Dlim> PMID:18462699
- Jun: Jun<em1(IMPC)Mbp>/Jun<+>; Jun<em1(IMPC)Mbp>/Jun<em1(IMPC)Mbp>
- Myocd: Myocd<tm1Eno>/Myocd<tm1Eno> PMID:12867591
- Psen1 (presenilin 1): Psen1<tm1Hko>/Psen1<tm1Hko> PMID:12834865
- Pofut1: Pofut1<tm1.1Ysa>/Pofut1<tm1.1Ysa> PMID:18547789
- Rasa1: Rasa1<tm2.1Pdk>/Rasa1<tm2.1Pdk> PMID:25283357
- Pigq: Pigq<tm2b(EUCOMM)Wtsi>/Pigq<tm2b(EUCOMM)Wtsi>
- Rnaseh2b (ribonuclease H2, subunit B): Rnaseh2b<tm1a(EUCOMM)Wtsi>/Rnaseh2b<tm1a(EUCOMM)Wtsi> PMID:22802351
- Tnfsf4 (tumor necrosis factor (ligand) superfamily, member 4): Tnfsf4<Ath1-PERA/EiJ>/Tnfsf4<Ath1-PERA/EiJ> PMID:12420131
- Shc1 (src homology 2 domain-containing transforming protein C1): Shc1<tm1Paw>/Shc1<tm1Paw> PMID:10809671
- Spp1 (secreted phosphoprotein 1): Spp1<tm1Blh>/Spp1<tm1Blh> PMID:12714436
- Pros1: Pros1<tm1.2Grl>/Pros1<+> PMID:19729839; Pros1<tm1.2Grl>/Pros1<tm1.2Grl> PMID:19729839
- Col5a1: Col5a1<tm1Rjw>/Col5a1<tm1Rjw> PMID:15383546
- Setd2 (SET domain containing 2): Setd2<tm1Zhch>/Setd2<tm1Zhch> PMID:20133625
- Ate1: Ate1<tm1Avar>/Ate1<tm1Avar> PMID:12098698
- Slk: Slk<Gt(BC0415)Wtsi>/Slk<Gt(BC0415)Wtsi> PMID:24868594
- Hira: Hira<tm1Pjs>/Hira<tm1Pjs> PMID:11884616
- Cacna1h (calcium channel, voltage-dependent, T type, alpha 1H subunit): Cacna1h<tm1Kcam>/Cacna1h<tm1Kcam> PMID:14631046
- Mesp1: Mesp1/Mesp2<tm1Ysa>/Mesp1/Mesp2<tm1Ysa> PMID:10887078
- Nmnat2: Nmnat2<em1(IMPC)Mbp>/Nmnat2<em1(IMPC)Mbp>; Nmnat2<em1(IMPC)Mbp>/Nmnat2<+>
- Crhr2: Crhr2<tm1Klee>/Crhr2<tm1Klee> PMID:12032352
- Grhl2: Grhl2<em1(IMPC)Mbp>/Grhl2<+>
- Slc2a10: Slc2a10<S150F>/Slc2a10<S150F> PMID:19028722; Slc2a10<G128E>/Slc2a10<G128E> PMID:19028722
- Got2: Got2<em1(IMPC)Mbp>/Got2<em1(IMPC)Mbp>
- Tcf7l1: Tcf7l1<tm2Efu>/Tcf7l1<tm2Efu> PMID:14668413; Tcf7l1<tm1.1Bjme>/Tcf7l1<tm1.1Bjme> PMID:22573616
- Akt1: Akt1<tm1.1Mjl>/Akt1<+> PMID:31194862
- Wnk1: Wnk1<Gt(OST38262)Lex>/Wnk1<Gt(OST38262)Lex> PMID:19644017
- Casp3: Casp3<tm1Flv>/Casp3<tm1Flv> PMID:14985318
- Adam17: Adam17<tm1Imx>/Adam17<tm1Imx> PMID:20976179
- Hacd1: Hacd1<em1(IMPC)Mbp>/Hacd1<em1(IMPC)Mbp>
- Mirc32: Mirc32<tm1.2Eno>/Mirc32<tm1.2Eno> PMID:19720868
- Klf2: Klf2<tm1Jml>/Klf2<tm1Jml> PMID:9367982
- Ahr: Ahr<tm1Gonz>/Ahr<tm1Gonz> PMID:9396142
- Hhex: Hhex<tm1Cwb>/Hhex<tm1Cwb> PMID:15459110
- Tcf21: Tcf21<em1(IMPC)Mbp>/Tcf21<em1(IMPC)Mbp>
- Ccdc134: Ccdc134<tm1.2Jhua>/Ccdc134<tm1.2Jhua> PMID:29115376
- Hras: Hras<tm2Xbr>/Hras<tm2Xbr> PMID:18483625
- G6pdx: G6pdx<tm1Luz>/G6pdx<+> PMID:12169625
- Card14: Card14<em9Lutzy>/Card14<+> PMID:29689250
- Lactb2: Lactb2<Tg(Igh-Meis1)2770Amb>/Lactb2<Tg(Igh-Meis1)2770Amb> PMID:12374767
- S1pr1 (sphingosine-1-phosphate receptor 1): S1pr1<tm1Rlp>/S1pr1<tm1Rlp> PMID:11032855
- Arhgap31: Arhgap31<tm1.2Itl>/Arhgap31<tm1.2Itl> PMID:27270835; Arhgap31<tm1.1Itl>/Arhgap31<tm1.2Itl> PMID:27270835
- Col27a1: Col27a1<em1(IMPC)Mbp>/Col27a1<em1(IMPC)Mbp>
- Jag1: Jag1<Mhdahtu>/Jag1<Mhdahtu> PMID:11259677
- Brd7: Brd7<tm2a(EUCOMM)Wtsi>/Brd7<tm2a(EUCOMM)Wtsi> PMID:27444544
- Rbpj: Rbpj<tm1Kyo>/Rbpj<tm1Kyo> PMID:15466160
- b2b370Clo: b2b370Clo/b2b370Clo
- Sox18: Sox18<Ra-Op>/Sox18<Ra-Op> PMID:19429912
- Slit3: Slit3<tm1.1Dor>/Slit3<tm1.1Dor> PMID:24355925
- Snx13: Snx13<tm1.1Frq>/Snx13<tm1.1Frq> PMID:17077144
- Ccdc186: Ccdc186<em1(IMPC)Mbp>/Ccdc186<em1(IMPC)Mbp>; Ccdc186<em1(IMPC)Mbp>/Ccdc186<+>
- Thbs2: Thbs2<tm1Bst>/Thbs2<tm1Bst> PMID:9442117
- Tal1: Tal1<tm2Wehi>/Tal1<tm2Wehi> PMID:10572089
- Ackr3: Ackr3<tm1Yzo>/Ackr3<tm1Yzo> PMID:23395391
- Noto: Noto<tc>/Noto<tc> PMID:13837681
- Eng: Eng<tm1Mle>/Eng<tm1Mle> PMID:10562296; Eng<tm1Hma>/Eng<+> PMID:10625534
- Gfap: Gfap<tm1Ldtk>/Gfap<tm1Ldtk> PMID:8893019
- Pthlh: Pthlh<tm2Ack>/Pthlh<tm2Ack> PMID:19091948
- Clec1b: Clec1b<tm1.1Ksi>/Clec1b<tm1.1Ksi> PMID:20525685
- Shox2: Shox2<tm1Ypc>/Shox2<tm1Ypc> PMID:16141225
- Per2: Per2<tm1Drw>/Per2<tm1Drw> PMID:23193187
- Tmem216: Tmem216<em1Cya>/Tmem216<em1Cya> PMID:38261656
- Lama4: Lama4<tm1Ktry>/Lama4<tm1Ktry> PMID:11809810
- Mpzl3: Mpzl3<rc>/Mpzl3<rc> PMID:15482472; Mpzl3<tm1(KOMP)Mbp>/Mpzl3<tm1(KOMP)Mbp> PMID:24531688
- C1galt1c1: C1galt1c1<tm1.2Rdcu>/C1galt1c1<+> PMID:20439703
- Arhgap28: Arhgap28<em1(IMPC)Mbp>/Arhgap28<em1(IMPC)Mbp>
- Med23: Med23<snouty>/Med23<snouty> PMID:21305688
- Cttn: Cttn<tm1.2Dvst>/Cttn<tm1.2Dvst> PMID:21788407
- Wdfy3: Wdfy3<em1(IMPC)Mbp>/Wdfy3<em1(IMPC)Mbp>
- Reck: Reck<tm1Ito>/Reck<tm1Ito> PMID:20691046
- Tmem38b (transmembrane protein 38B): Tmem38b<em1(IMPC)Mbp>/Tmem38b<em1(IMPC)Mbp>
- Gipc1: Gipc1<Gt(OST93079)Lex>/Gipc1<Gt(OST93079)Lex> PMID:16740480
- Ngfr (nerve growth factor receptor (TNFR superfamily, member 16)): Ngfr<tm1Gdc>/Ngfr<tm1Gdc> PMID:11559852
- Sema5a: Sema5a<tm1Awp>/Sema5a<tm1Awp> PMID:15743826
- Ebf2: Ebf2<em1(IMPC)Mbp>/Ebf2<em1(IMPC)Mbp>
- Cep290 (centrosomal protein 290): Cep290<em1(IMPC)Mbp>/Cep290<em1(IMPC)Mbp>
- Dll4: Dll4<tm1Nwg>/Dll4<+> PMID:15520367
- Dlx3: Dlx3<em1(IMPC)Mbp>/Dlx3<+>
- Itgav: Itgav<tm1Hyn>/Itgav<tm1Hyn> PMID:9827803; Itgav<tm1Hyn>/Itgav<tm1Hyn> PMID:12370313
- Pacc1: pac/pac PMID:21305688
- Uggt1: Uggt1<em1(IMPC)Mbp>/Uggt1<+>
- Atoh7 (atonal bHLH transcription factor 7): Atoh7<tm1Gla>/Atoh7<tm1Gla> PMID:11493566
- Ncor2 (nuclear receptor co-repressor 2): Ncor2<em1(IMPC)Mbp>/Ncor2<em1(IMPC)Mbp>; Ncor2<em1(IMPC)Mbp>/Ncor2<+>
- Krit1: Krit1<tm1.1(KOMP)Vlcg>/Krit1<tm1.1(KOMP)Vlcg>
- Fah: Fah<em1(IMPC)Mbp>/Fah<em1(IMPC)Mbp>
- Hif1a: Hif1a<tm1Jhu>/Hif1a<tm1Jhu> PMID:9436976
- Snap25: Snap25<tm1Mcw>/Snap25<tm1Mcw> PMID:11753414
- Yap1: Yap1<tm1Smil>/Yap1<tm1Smil> PMID:16354681
- Slc26a9: Slc26a9<em1(IMPC)Mbp>/Slc26a9<em1(IMPC)Mbp>
- Mef2c: Mef2c<tm1Eno>/Mef2c<tm1Eno> PMID:10395786
- Tmsb4x: Tmsb4x<tm1Prri>/Tmsb4x<tm1Prri> PMID:22723298
- Efnb2: Efnb2<tm1.1Henk>/Efnb2<tm1.1Henk> PMID:15223333
- Hsd17b7: Hsd17b7<tm1Mpo>/Hsd17b7<tm1Mpo> PMID:20185768
- Cdon: Cdon<tm1Rsk>/Cdon<tm1Rsk> PMID:16648472; Cdon<tm2Rsk>/Cdon<tm2Rsk> PMID:16648472
- Pdgfb: Pdgfb<tm1Cbet>/Pdgfb<tm1Cbet> PMID:11331305
- Pdgfrb: Pdgfrb<tm8Sor>/Pdgfrb<tm8Sor> PMID:14624252; Pdgfrb<tm9Sor>/Pdgfrb<tm9Sor> PMID:14624252; Pdgfrb<tm7Sor>/Pdgfrb<tm7Sor> PMID:14624252; 3 more
- Nkx2-3 (NK2 homeobox 3): Nkx2-3<tm1Hha>/Nkx2-3<tm1Hha> PMID:10207146
- Ppp3r1: Ppp3r1<tm1Grc>/Ppp3r1<tm1Grc> PMID:11439183; Ppp3r1<tm2.1Grc>/Ppp3r1<tm2.1Grc> PMID:15030770
- Ptprb: Ptprb<tm1Dgen>/Ptprb<tm1Dgen> PMID:16514057
- Stim1: Stim1<em1(IMPC)Mbp>/Stim1<em1(IMPC)Mbp>
- Esrp1: Esrp1<em1(IMPC)Mbp>/Esrp1<em1(IMPC)Mbp>
- Ift27: Ift27<tm1b(EUCOMM)Hmgu>/Ift27<tm1b(EUCOMM)Hmgu> PMID:25446516
- Sgpl1: Sgpl1<Gt(ROSA)78Sor>/Sgpl1<Gt(ROSA)78Sor> PMID:17143286
- Hey2: Hey2<tm1Mtc>/Hey2<tm1Mtc> PMID:16242143
- Slc12a5: Slc12a5<em1(IMPC)Mbp>/Slc12a5<em1(IMPC)Mbp>
- Eef1d: Eef1d<em1(IMPC)Mbp>/Eef1d<em1(IMPC)Mbp>
- Ptk2: Ptk2<tm1Imeg>/Ptk2<tm1Imeg> PMID:7478517; Ptk2<tm1Imeg>/Ptk2<tm1Imeg> PMID:12595342; Ptk2<tm1Heen>/Ptk2<tm1Heen> PMID:19776009
- Acvrl1: Acvrl1<tm1Enl>/Acvrl1<tm1Enl> PMID:10716993
- Mllt10 (myeloid/lymphoid or mixed-lineage leukemia; translocated to, 10): Mllt10<em1(IMPC)Mbp>/Mllt10<em1(IMPC)Mbp>
- Maf: Maf<em1(IMPC)Mbp>/Maf<em1(IMPC)Mbp>
- Vhl: Vhl<tm1.1Jae>/Vhl<+> PMID:11171994; Vhl<tm1.1Wkr>/Vhl<+> PMID:19252526
- Vegfa: Vegfa<tm1Gne>/Vegfa<+> PMID:8602242; Vegfa<tm1Pec>/Vegfa<tm1Pec> PMID:10229225; Vegfa<tm4Pec>/Vegfa<tm4Pec> PMID:12539040
- Tnip1: Tnip1<tm1.1Pcoh>/Tnip1<tm1.1Pcoh> PMID:21606507
- Dhcr7: Dhcr7<em1(IMPC)Mbp>/Dhcr7<em1(IMPC)Mbp>
- Ss18: Ss18<tm1Adg>/Ss18<tm1Adg> PMID:16926188
- Fbxw7as1: Fbxw7as1<tm1Opaz>/Fbxw7as1<tm1Opaz> PMID:16293765
- Myo1e (myosin IE): Myo1e<Gt(ROSA)74Sor>/Myo1e<Gt(ROSA)74Sor> PMID:17143286
- Qki: Qki<tm1Imeg>/Qki<tm1Imeg> PMID:14706070
- Xbp1: Xbp1<tm1.2Geno>/Xbp1<tm1.2Geno> PMID:23529610
- Bicc1: Bicc1<em1(IMPC)Mbp>/Bicc1<+>
- Itga5: Itga5<tm1Hyn>/Itga5<tm1Hyn> PMID:7508365; Itga5<tm2.1Hyn>/Itga5<tm2.1Hyn> PMID:20570943
- Cxcr4: Cxcr4<tm3.1Yzo>/Cxcr4<tm3.1Yzo> PMID:21124917; Cxcr4<em1(IMPC)Mbp>/Cxcr4<em1(IMPC)Mbp>
- Ncoa6: Ncoa6<tm1.1Jkr>/Ncoa6<tm1.1Jkr> PMID:12446700
- mt-Co1: mt-Co1<m1Jiha> PMID:18276892
